CD4+ T helper cell, Blood
Homo sapiens, CellMarker 2.0

Papers: A systematic evaluation of single-cell RNA-sequencing imputation methods. Genome biology 2020 (PMID 32854757) | Optimal human pathogenic T H 2 cell effector function requires local epithelial cytokine signaling. The Journal of allergy and clinical immunology 2021 (PMID 33662368)
Tissue: Blood
Condition: normal

Marker genes (3):
- CD3D (CD3 delta subunit of T-cell receptor complex): experiment (PMID 32854757)
- KLRB1 (killer cell lectin like receptor B1): reported as CD161; experiment (PMID 33662368)
- PTGDR2 (prostaglandin D2 receptor 2): reported as CRTH2; experiment (PMID 33662368)
